Gene list: DNA hypomethylation
Species: Danio rerio
Database: FishEnrichr library Phenotype GeneRIF Predicted zscore
Set type: genes predicted for the term from their co-expression with genes already linked to it

Genes (98):
acvr2ba, ahctf1, aspm, aurka, aurkb, bmb, bmp15, brca2, buc, ca15b, caprin2, ccm2, cdc25b, cdc6, cdh1, cdk2, cdt1, cebp1, chd7, cnot8, cnp, ctnna1, ctnnb2, cyp11a1.1, dazl,
ddx39ab, desi2, dnmt1, dock1, dtl, eomesa, epb41l5, epcam, esco2, fgf5, flii, gdf3, gna13b, gspt1l, hcfc1a, hmmr, irag2, itpr3, jmjd6, kif11, kiss2, llgl2, lnx2b, med24, mid1ip1l,
mkks, mmp25b, mpx, mtrex, myh9a, mylipa, nanog, ncapd2, ncaph, ninl, npsn, nsmaf, nucleolin, nus1, ofd1, pak4, plcg1, plk1, porcnl, pou5f3, prmt6, pth1a, pwp2h, rac1a, rac2,
racgap1, rbpja, ror2, rrm2, sall4, sass6, selp, slc25a25a, smad5, sox19b, spi1b, st14a, tbp, tjp3, tmprss4a, tnpo2a, top2a, tpcn2, ttk, unc45b, unga, urb2, znf574
